microRNA set: transition metal ion binding
Species: Homo sapiens
Database: miEAA, miRPathDB GO Molecular function mature

microRNAs (15):
- hsa-miR-6872-5p
- hsa-miR-18a-5p
- hsa-miR-140-5p
- hsa-miR-892b
- hsa-miR-143-3p
- hsa-miR-203a-3p
- hsa-miR-6716-3p
- hsa-miR-200a-5p
- hsa-miR-605-5p
- hsa-miR-200b-5p
- hsa-miR-1278
- hsa-miR-29b-3p
- hsa-miR-744-5p
- hsa-miR-125a-5p
- hsa-miR-6814-3p
